# positive regulation of transcription by transcription factor localization

Organism: Mus musculus
Source: Gene Ontology annotations
Aspect: biological process
Evidence codes: IDA direct assay

Any process that activates or increases the frequency, rate or extent of DNA-dependent transcription using a mechanism that involves the localization of a transcription factor.

Genes annotated directly (1):
- Klf5 (Kruppel-like transcription factor 5): acts upstream of or within, IDA (has input Myod1) PMID:27743478

Identifier: GO:0061586
Parent terms: is a intracellular protein localization; is a positive regulation of DNA-templated transcription
